Organism: Homo sapiens
Source: ChEA3 tissue library, hematopoietic
Content: genes co-expressed with the factor in samples of this tissue

Co-expressed genes (300):
AC104978.1 SIGLEC31P ZNF607 ZNF559-ZNF177 NUS1P2 MAP3K7 PABPC1P13 ACTR3P2 RBM18 NUS1P1 KRT8P27 TBC1D25 TK2 C6 GDF7 RP11-14C10.2 RP11-176H8.3 PLCG2 TASL CTC-512J12.6 RP11-17E4.1 H2AC21 TRAV31 HNRNPA1P68 ZNF747
KRT8P33 XRN1 ZNF354B CREB3L2 RIMBP3C DNTT NRSN1 PRSS44P AP000769.1 H1-4 ZNF750 H3C11 H2AC13 SLC8A1 H2AC7 H2AC8 RP11-629O1.3 H2AC12 RP11-708J19.3 GLUD1P6 PPEF2 DYNC1H1 H1-3 H3C2 H3C15
H3C14 H2BC18 PIGY H2AC20 RP13-228J13.8 RP3-468K18.6 H2AC4 H2BC5 MAMDC4 H4C11 RMC1 LNPK AP000351.1 GMEB1 CDC42P5 RP11-767L7.2 RP11-568G11.5 RPS7P6 H2BC4 PHF2 MMAA RPL17P49 EPM2AIP1 PLLP RP11-451F14.1
H2AC18 H4C8 CTD-2593A12.4 RP11-239C9.1 H3C7 RP11-69L16.3 H3C12 SUPV3L1 MARCKSL1P1 H1-5 CDHR5 H1-2 H2AC19 AIG1P1 BNIP3P9 METTL21AP1 U51561.1 UBP1 FDX1 SPCS2P3 H2BC17 RP11-174F8.1 H4C13 SEPTIN7P8 WDR74
H2AC17 IST1 H2BC10 MPZL3 AGO2 OR7M1P H4C4 RP11-453N18.1 ATG2B SCML2P2 RNF152P1 H2AC6 BP-21264C1.1 RP11-449H3.2 PDE4D KB-1073A2.1 RP11-66B24.3 H2AC11 H2AC15 RP11-274B21.1 H2BC11 EIF1AXP2 ARF1P2 NAP1L4P2 RP1-34B20.21
H4C14 ATG4B PSG7 H3C13 AC108463.2 H2BC9 RPS10P28 CTC-435M10.3 H2AC16 MDN1 RP11-506H20.2 FNDC3B CTD-2218G20.1 FABP4 HECW2 MIPEPP1 SACK1A H2BC7 H3C3 H3C10 ZNF91 CDCA4P4 H4C2 UBR4 H4C6
ACR ELL3 NHS H4C5 SPMIP3 MUS81 RP11-927P21.6 HSPE1P26 TBCK ACKR5 RP11-530A18.1 KRT8P46 PCNX4 UBE2V2P4 MTRNR2L8 FZD1 ZFHX3 GPIHBP1 H3C1 CTC-429C10.7 PDE8A RP11-214N16.2 GOLGA6B RP11-60E8.4 H2BC6
RPL32P29 H3C8 RREB1 HMGB3P21 MACF1 ADORA2BP1 ZFP90 RP11-459O16.7 PRKAA1 RP11-666F17.2 COQ10BP2 GTF2I CCL14 RP5-879K22.1 KMT2E RP11-449L13.2 OGDHL FBXW11P1 NHLRC3 ARHGAP26 H2BC13 RPL17P20 RIMBP3 RP11-266L9.6 H2BC3
TMPPE RP11-146D12.6 RP11-327I22.3 WSCD2 CCDC6 RBBP4P4 TAS2R30 FBXO42 NAIF1 JUP RBM15 EFNA1 TYRO3P RP11-3K24.1 AC012314.19 RP11-299L17.1 RP11-691F15.1 MATCAP2 PPP1R2P10 CMC1 MSMO1 RP11-77K12.1 VPS13C ZNF767P DIPK2A
OR51B5 ISX MTRNR2L6 KLHL11 CREB1 NLK RP11-1H8.1 AUH ATM RRH GOPC TGIF1P1 GJA6P HEATR3 RP3-468K18.7 PSG1 ANKRD50 BTNL9 MTRNR2L12 H2BC21 ZNF880 AC003989.4 CYTH2 RP11-129B9.1 SMG1P1
H2AC14 RP11-93O17.1 HPS4 SHANK3 RP11-486M3.3 LRRC37A4P KB-226F1.4 MTCO3P19 LA16C-60G3.7 CDK6 AC124914.3 MED13 SP1 RP11-760D2.7 MAPK8IP1 CMTM8 H1-6 CTA-85E5.6 OSBPL10 H2BC15 RBL1 RP11-445J14.1 ZNF746 ZMYM5 OR6L2P
RP4-714D9.4 AL589743.1 RP11-697N18.3 MAN1A2 SMG1 IGHV5-78 RGL3 DNM1P38 RP11-147K6.1 CHCHD2P9 RP3-522J7.5 OR11M1P HUWE1 TMEM217 DENND2D ZNF805 ATP11B AC007229.3 DNAI2 RPSAP51 HELZ SAXO6 DNASE1L3 RANBP2 ZNF519P3

Transcription factor: ZNF460 (zinc finger protein 460)
